Disease: autosomal dominant intellectual developmental disorder 33
Species: Mus musculus
Database: Alliance of Genome Resources disease annotations
Description: An autosomal dominant intellectual developmental disorder that has material basis in an autosomal dominant mutation of the DPP6 gene on chromosome 7q36.2.
Identifier: DOID:0070063
Synonyms: autosomal dominant intellectual disability 33; autosomal dominant mental retardation 33; autosomal dominant non-syndromic intellectual disability 33; MRD33
Parent terms: is a autosomal dominant intellectual developmental disorder
Evidence codes: IEA electronic annotation

Associated genes (1):
- Dpp6 (dipeptidylpeptidase 6): implicated via orthology, IEA based on DPP6 (Hsa)
